MDFI (Homo sapiens): relations recorded in curated interaction databases

MDFI interacts with AAAS (BioGRID) [PMID 33961781]; AANAT (IntAct/BioGRID) [PMID 25416956, 25910212]; AASDHPPT (IntAct/BioGRID/HPRD) [PMID 16189514]; ABCF3 (BioGRID) [PMID 26871637]; ABHD11 (IntAct/BioGRID) [PMID 32296183]; ABHD17A (IntAct/BioGRID) [PMID 21516116]; ADAMTSL3 (IntAct/BioGRID) [PMID 25416956, 32296183]; ADRA2C (IntAct/BioGRID) [PMID 32296183]; AEBP2 (IntAct/BioGRID) [PMID 32296183]; AGXT (IntAct/BioGRID) [PMID 32296183]; AKAP17A (IntAct/BioGRID/HPRD) [PMID 16189514, 25416956]; ANKRD13C-DT (IntAct/BioGRID) [PMID 32296183]; AP5Z1 (IntAct/BioGRID/HPRD) [PMID 16189514]; APEX1 (BIND) [PMID 15674341]; APLN (IntAct/BioGRID) [PMID 19060904, 25416956]; AQP1 (IntAct/BioGRID/HPRD) [PMID 10688190, 16189514, 19060904, 19447967, 30886144, 32296183]; AQP5 (IntAct/BioGRID/HPRD) [PMID 16189514, 19060904]; ARHGAP32 (IntAct/BioGRID) [PMID 25416956]; ARID5A (IntAct/BioGRID) [PMID 25416956, 32296183]; ARMC7 (IntAct/BioGRID) [PMID 32296183]; ATF2 (BIND) [PMID 15546613]; ATG12 (IntAct/BioGRID/HPRD) [PMID 16189514]; ATN1 (IntAct/BioGRID/HPRD) [PMID 16713569]; ATOSB (IntAct/BioGRID) [PMID 29892012, 32296183]; ATP5F1D (IntAct/BioGRID) [PMID 32296183].
MDFI interacts with ATP6V0C (IntAct/BioGRID) [PMID 21516116]; ATXN7L2 (IntAct/BioGRID/HPRD) [PMID 16713569]; AVPI1 (IntAct/BioGRID) [PMID 21516116, 25416956, 32296183]; AXIN1 (IntAct/BioGRID) [PMID 26871637]; B3GNT9 (IntAct/BioGRID) [PMID 19060904]; BAALC (IntAct/BioGRID/HPRD) [PMID 16189514]; BAG3 (IntAct/BioGRID) [PMID 32296183]; BAHD1 (IntAct/BioGRID/HPRD) [PMID 16189514, 25416956, 32296183]; BANP (IntAct/BioGRID) [PMID 26871637, 32296183]; BBS2 (IntAct/BioGRID) [PMID 25416956, 32296183]; BCAM (IntAct/BioGRID) [PMID 32296183]; BCL6 (IntAct/BioGRID) [PMID 27107012]; BCL6B (IntAct/BioGRID) [PMID 32296183]; BCS1L (BioGRID) [PMID 33961781]; BEX1 (IntAct/BioGRID) [PMID 25416956, 32296183]; BEX2 (IntAct/BioGRID) [PMID 32296183]; BEX3 (IntAct/BioGRID) [PMID 32296183]; C10orf62 (IntAct/BioGRID/HPRD) [PMID 10688190, 16189514, 19060904, 19447967, 25416956]; C1orf216 (IntAct/BioGRID) [PMID 32296183]; C22orf39 (IntAct/BioGRID) [PMID 25416956]; C8orf33 (IntAct/BioGRID) [PMID 19060904, 32296183]; C8orf48 (IntAct/BioGRID/HPRD) [PMID 16189514, 19060904, 32296183]; CATSPER1 (IntAct/BioGRID/HPRD) [PMID 16189514, 32296183]; CBFA2T2 (IntAct/BioGRID/HPRD) [PMID 16189514, 19060904, 21516116]; CBLL2 (IntAct/BioGRID) [PMID 32296183].
MDFI interacts with CBX2 (IntAct/BioGRID/HPRD) [PMID 16189514, 19060904, 32296183]; CBX8 (IntAct/BioGRID) [PMID 32296183]; CC2D1B (IntAct/BioGRID) [PMID 25416956, 32296183]; CCDC116 (IntAct/BioGRID/HPRD) [PMID 16189514, 25416956, 32296183]; CCDC120 (IntAct/BioGRID/HPRD) [PMID 10688190, 16189514, 19447967, 29892012]; CCDC185 (IntAct/BioGRID/HPRD) [PMID 16189514, 32296183]; CCDC187 (BioGRID) [PMID 32296183]; CCDC198 (IntAct/BioGRID) [PMID 25416956]; CCDC33 (IntAct/BioGRID) [PMID 10688190, 19447967]; CCER1 (IntAct/BioGRID/HPRD) [PMID 16189514]; CCNL2 (IntAct/BioGRID) [PMID 32296183]; CDC20B (IntAct/BioGRID) [PMID 32296183]; CDC37 (IntAct/BioGRID) [PMID 32296183]; CDC42EP1 (IntAct/BioGRID) [PMID 19060904]; CDCA7L (IntAct/BioGRID) [PMID 25416956, 32296183]; CDKL3 (IntAct/BioGRID) [PMID 25416956]; CEP57L1 (IntAct/BioGRID) [PMID 25416956, 32296183]; CFAP206 (IntAct/BioGRID/HPRD) [PMID 16189514]; CHIC2 (IntAct/BioGRID/HPRD) [PMID 16189514]; CHP2 (IntAct/BioGRID) [PMID 32296183]; CHRNG (IntAct/BioGRID) [PMID 25910212, 32296183]; CIMAP1B (IntAct/BioGRID) [PMID 32296183]; CLPB (IntAct/BioGRID) [PMID 19060904]; CNNM3 (IntAct/BioGRID/HPRD) [PMID 16189514, 19060904, 32296183]; CRACR2A (IntAct/BioGRID) [PMID 32296183].
MDFI interacts with CREB5 (IntAct/BioGRID) [PMID 25416956, 27107012, 32296183]; CRH (IntAct/BioGRID) [PMID 32296183]; CRX (IntAct/BioGRID/HPRD) [PMID 16189514]; CRY1 (IntAct/BioGRID/HPRD) [PMID 16189514]; CSNK1G2-AS1 (BioGRID) [PMID 25416956]; CSNK1G3 (IntAct/BioGRID) [PMID 32296183]; CTNNB1 (BIND) [PMID 15735679]; CTRC (IntAct/BioGRID) [PMID 32296183]; CXCL16 (BioGRID) [PMID 25416956, 32296183]; CYBA (IntAct/BioGRID) [PMID 19060904]; DAAM2 (BioGRID) [PMID 25416956]; DBF4B (IntAct/BioGRID) [PMID 19060904, 32296183]; DCAF6 (IntAct/BioGRID) [PMID 32296183, 36688959]; DCAF8 (IntAct/BioGRID/HPRD) [PMID 16189514, 19060904, 21516116, 25416956]; DCANP1 (IntAct/BioGRID) [PMID 25416956, 31515488, 32296183]; DDX19A (IntAct/BioGRID/HPRD) [PMID 16189514]; DDX5 (BIND) [PMID 15660129]; DHRS1 (IntAct/BioGRID/HPRD) [PMID 16189514, 32296183]; DISP3 (IntAct) [PMID 16169070]; DKK1 (IntAct/BioGRID/HPRD) [PMID 16189514, 19060904, 31515488]; DMRT3 (IntAct/BioGRID) [PMID 25416956, 32296183]; DNAJB13 (IntAct/BioGRID) [PMID 32296183]; DNMT3A (IntAct/BioGRID) [PMID 32296183]; DNPEP (IntAct/BioGRID/HPRD) [PMID 16189514]; DOCK2 (IntAct/BioGRID) [PMID 25416956, 32296183].
MDFI interacts with DOK3 (IntAct/BioGRID) [PMID 32296183]; DPP3 (HPRD) [PMID 16189514]; DUSP6 (IntAct/BioGRID/HPRD) [PMID 16189514]; DYNLT4 (IntAct/BioGRID) [PMID 32296183]; E2F1 (BIND) [PMID 11799066, 11799067]; E2F4 (BIND) [PMID 11799066, 11799067, 15525513, 15782160]; EBI3 (IntAct/BioGRID/HPRD) [PMID 16189514]; EFEMP2 (IntAct/BioGRID) [PMID 32296183]; EIF4A2 (IntAct/BioGRID) [PMID 25416956]; EIF4E2 (IntAct/BioGRID) [PMID 19060904]; ELOA (IntAct/BioGRID) [PMID 25416956, 32296183]; ENKD1 (IntAct/BioGRID/HPRD) [PMID 10688190, 16189514, 19447967, 25416956, 32296183]; EP300 (BIND) [PMID 11314031]; ESR2 (IntAct) [PMID 25910212]; ETNK2 (IntAct/BioGRID) [PMID 19060904]; EWSR1 (IntAct/BioGRID/HPRD) [PMID 16189514]; EXTL2 (BioGRID) [PMID 33961781]; FAAP100 (IntAct/BioGRID) [PMID 25416956]; FADS6 (IntAct/BioGRID) [PMID 32296183]; FAM120AOS (IntAct/BioGRID) [PMID 32296183]; FAM124B (IntAct/BioGRID/HPRD) [PMID 10688190, 16189514, 19060904, 19447967]; FAM161A (IntAct/BioGRID) [PMID 25416956, 32296183]; FAM161B (IntAct/BioGRID) [PMID 32296183]; FAM27E3 (IntAct/BioGRID) [PMID 16189514, 25416956]; FAM90A1 (IntAct/BioGRID) [PMID 32296183].
MDFI interacts with FARS2 (IntAct/BioGRID) [PMID 32296183]; FASTK (IntAct/BioGRID/HPRD) [PMID 16189514, 31515488]; FBXL18 (IntAct/BioGRID) [PMID 19060904, 25416956]; FBXO34 (IntAct/BioGRID) [PMID 25416956]; FBXW5 (IntAct/BioGRID) [PMID 16189514]; FES (IntAct/BioGRID) [PMID 19060904]; FEZF1 (IntAct/BioGRID) [PMID 32296183]; FNDC11 (IntAct/BioGRID) [PMID 25416956]; FOXD4 (IntAct/BioGRID) [PMID 32296183]; FOXD4L1 (IntAct/BioGRID) [PMID 32296183]; FOXD4L3 (IntAct/BioGRID) [PMID 32296183]; FOXD4L6 (IntAct/BioGRID) [PMID 25416956, 32296183]; FZD9 (BioGRID/HPRD) [PMID 16189514]; GABRD (IntAct/BioGRID) [PMID 32296183]; GATA1 (IntAct/BioGRID) [PMID 25910212, 27107012]; GATA2 (IntAct/BioGRID) [PMID 25416956, 31515488]; GDF15 (IntAct/BioGRID) [PMID 19060904, 32296183]; GLIDR (BioGRID) [PMID 16189514, 21516116, 25416956]; GLRX3 (IntAct/BioGRID) [PMID 27107012]; GNAI2 (IntAct/BioGRID/HPRD) [PMID 16189514, 25416956]; GNE (IntAct/BioGRID) [PMID 32296183]; GNG5 (IntAct/BioGRID) [PMID 25416956]; GOLIM4 (BioGRID) [PMID 33961781]; GPANK1 (IntAct/BioGRID) [PMID 32296183]; GPATCH2L (IntAct/BioGRID) [PMID 25416956, 32296183].
MDFI interacts with GPD2 (BioGRID) [PMID 33961781]; GPRIN2 (IntAct/BioGRID/HPRD) [PMID 16189514]; GREM1 (IntAct/BioGRID) [PMID 32296183]; GTF3C5 (IntAct/BioGRID) [PMID 25416956]; H4C1 (BIND) [PMID 15688035]; H4C11 (BIND) [PMID 15688035]; H4C12 (BIND) [PMID 15688035]; H4C13 (BIND) [PMID 15688035]; H4C14 (BIND) [PMID 15688035]; H4C15 (BIND) [PMID 15688035]; H4C16 (BIND) [PMID 15688035]; H4C2 (BIND) [PMID 15688035]; H4C3 (BIND) [PMID 15688035]; H4C4 (BIND) [PMID 15688035]; H4C5 (BIND) [PMID 15688035]; H4C6 (BIND) [PMID 15688035]; H4C8 (BIND) [PMID 15688035]; H4C9 (BIND) [PMID 15688035]; HAPLN2 (IntAct/BioGRID) [PMID 32296183]; HASPIN (IntAct/BioGRID) [PMID 32296183]; HDAC1 (BIND) [PMID 15674334]; HEYL (IntAct/BioGRID) [PMID 21516116, 25416956, 32296183]; HHEX (IntAct/BioGRID) [PMID 32296183]; HNF4A (BIND) [PMID 14988562]; HNRNPLL (IntAct/BioGRID) [PMID 21516116, 25416956, 26871637].
MDFI interacts with HOXA1 (IntAct/BioGRID/HPRD) [PMID 16189514, 21653829, 30886144, 32296183]; HOXB9 (IntAct/BioGRID/HPRD) [PMID 16189514, 19060904, 32296183]; HPCAL1 (IntAct/BioGRID) [PMID 32296183]; HSDL1 (BioGRID) [PMID 33961781]; HSPA1A (IntAct) [PMID 27107014]; HTR1B (IntAct/BioGRID) [PMID 24722188, 25416956, 25910212]; HYPK (BioGRID) [PMID 23272104, 32296183]; IFRD2 (IntAct/BioGRID) [PMID 32296183]; ILF3 (BioGRID/HPRD) [PMID 16189514]; INTS11 (IntAct/BioGRID/HPRD) [PMID 16189514]; IQUB (IntAct/BioGRID/HPRD) [PMID 16189514, 32296183]; ITGB4 (IntAct/BioGRID) [PMID 32296183]; JOSD1 (IntAct/BioGRID) [PMID 32296183]; JUN (BIND) [PMID 15546613]; KANSL1 (IntAct/BioGRID) [PMID 21516116]; KAT5 (IntAct/BioGRID) [PMID 25416956]; KCTD7 (IntAct/BioGRID) [PMID 32296183]; KDM5A (BIND) [PMID 15949438]; KIAA0040 (IntAct/BioGRID) [PMID 25416956, 32296183]; KIAA0408 (IntAct/BioGRID/HPRD) [PMID 16189514]; KIF1A (IntAct/BioGRID) [PMID 24722188]; KLHL38 (IntAct/BioGRID) [PMID 32296183]; KPNA2 (IntAct/BioGRID) [PMID 25416956]; KRAS (BioGRID) [PMID 25416956]; KRT77 (IntAct/BioGRID) [PMID 32296183].
MDFI interacts with LAMB3 (BioGRID) [PMID 26871637]; LASP1 (IntAct/BioGRID/HPRD) [PMID 16189514, 19060904, 32296183]; LCE1A (IntAct/BioGRID) [PMID 32296183]; LCE1B (IntAct/BioGRID) [PMID 25416956, 29892012]; LCE1D (IntAct/BioGRID) [PMID 32296183]; LCE1F (IntAct/BioGRID) [PMID 32296183]; LCE2B (IntAct/BioGRID) [PMID 32296183]; LCE3A (IntAct/BioGRID) [PMID 32296183]; LCE3C (IntAct/BioGRID) [PMID 32296183]; LCE3D (IntAct/BioGRID) [PMID 32296183]; LCE3E (IntAct/BioGRID) [PMID 25416956, 32296183]; LCE4A (IntAct/BioGRID) [PMID 25416956, 32296183]; LIMS2 (IntAct/BioGRID) [PMID 25416956]; LIN7A (IntAct/BioGRID) [PMID 32296183]; LINC00636 (BioGRID) [PMID 25416956]; LINC01588 (BioGRID) [PMID 25416956]; LMO3 (IntAct/BioGRID/HPRD) [PMID 16189514]; LRCH4 (IntAct/BioGRID) [PMID 16189514, 19060904]; LRRN4 (IntAct/BioGRID/HPRD) [PMID 16189514]; MACIR (IntAct/BioGRID) [PMID 19060904]; MAGEC3 (IntAct/BioGRID) [PMID 32296183]; MAGED1 (IntAct/BioGRID) [PMID 25416956, 32296183]; MAGEF1 (IntAct/BioGRID) [PMID 25416956, 31515488, 32296183]; MAPK1 (IntAct/BioGRID) [PMID 32296183]; MAPKBP1 (IntAct/BioGRID) [PMID 25416956, 32296183].
MDFI interacts with MBD1 (IntAct/BioGRID) [PMID 21653829]; MBD3L2 (IntAct/BioGRID) [PMID 32296183]; MCM5 (IntAct/BioGRID/HPRD) [PMID 16189514]; MED1 (BIND) [PMID 15989967]; MED21 (BIND) [PMID 15989967]; MEOX2 (IntAct/BioGRID) [PMID 27107012]; METTL17 (IntAct/BioGRID/HPRD) [PMID 16189514, 26871637, 29892012, 32296183]; MFSD3 (IntAct/BioGRID/HPRD) [PMID 16189514]; MGAT5B (BioGRID) [PMID 25416956, 32296183]; MITF (BIND) [PMID 15716956]; MVP (BioGRID) [PMID 24722188]; MXI1 (IntAct/BioGRID) [PMID 32296183]; MYC (BIND) [PMID 15856024]; MYF5 (BioGRID/HPRD) [PMID 8797820]; MYOD1 (BioGRID) [PMID 8797820]; MYOG (BioGRID/HPRD) [PMID 8797820]; MYPOP (IntAct/BioGRID) [PMID 32296183]; NAB2 (BioGRID) [PMID 25416956]; NAPG (BioGRID) [PMID 33961781]; NDC1 (BioGRID) [PMID 33961781]; NDUFA7 (IntAct/BioGRID) [PMID 19060904]; NECTIN2 (IntAct/BioGRID/HPRD) [PMID 16189514, 25416956, 32296183]; NEU4 (IntAct/BioGRID) [PMID 10688190, 19060904, 19447967, 21516116, 25416956]; NIBAN3 (IntAct/BioGRID) [PMID 32296183]; NKD1 (IntAct/BioGRID) [PMID 32296183].
MDFI interacts with NPDC1 (IntAct/BioGRID/HPRD) [PMID 16189514, 25416956, 32296183]; NPEPL1 (IntAct/BioGRID) [PMID 32296183]; NR1H2 (IntAct/BioGRID/HPRD) [PMID 16189514, 19060904, 25416956, 32296183]; NR1H3 (IntAct/BioGRID/HPRD) [PMID 16189514, 25416956, 25910212, 32296183]; NSD1 (IntAct/BioGRID) [PMID 32296183]; NTAQ1 (IntAct/BioGRID/HPRD) [PMID 16189514]; NUBP2 (IntAct/BioGRID) [PMID 32296183]; NUFIP2 (IntAct/BioGRID) [PMID 32296183, 33961781]; ODAD4 (IntAct/BioGRID) [PMID 21516116]; ODAPH (IntAct/BioGRID) [PMID 25416956, 32296183]; ODF1 (IntAct/BioGRID) [PMID 32296183]; OLIG3 (IntAct/BioGRID) [PMID 25416956, 32296183]; OTX1 (IntAct/BioGRID/HPRD) [PMID 10688190, 16189514, 19447967, 27107012, 30886144, 32296183]; PARP11 (IntAct/BioGRID) [PMID 25416956]; PATZ1 (IntAct/BioGRID) [PMID 32296183]; PAX3 (BIND) [PMID 15688035]; PBXIP1 (IntAct/BioGRID) [PMID 19060904, 29892012, 31515488]; PCSK5 (IntAct/BioGRID) [PMID 32296183]; PDGFA (IntAct/BioGRID) [PMID 32296183]; PDGFB (IntAct/BioGRID) [PMID 19060904]; PDIA5 (IntAct/BioGRID) [PMID 25416956]; PDS5A (IntAct/BioGRID) [PMID 32296183]; PELI2 (IntAct/BioGRID) [PMID 32296183]; PGLS (BioGRID/HPRD) [PMID 16189514, 25416956]; PHF1 (IntAct/BioGRID) [PMID 32296183].
MDFI interacts with PHLDA1 (IntAct/BioGRID/HPRD) [PMID 16189514, 19060904, 32296183]; PIBF1 (BioGRID) [PMID 32296183]; PID1 (IntAct/BioGRID) [PMID 25416956]; PIDD1 (IntAct/BioGRID) [PMID 16189514, 19060904]; PIH1D2 (IntAct/BioGRID) [PMID 25416956, 32296183]; PIN1 (IntAct/BioGRID/HPRD) [PMID 16189514, 25416956, 32296183]; PITX1 (IntAct) [PMID 25910212]; PKD2 (IntAct/BioGRID) [PMID 32296183]; PLEKHG4 (IntAct/BioGRID) [PMID 25416956]; PNKP (HPRD) [PMID 16189514]; POLL (IntAct/BioGRID) [PMID 32296183]; POLR2A (BIND) [PMID 15899964]; POLRMT (BIND) [PMID 16079853]; POM121L8P (BioGRID) [PMID 25416956]; PRIM1 (BioGRID) [PMID 33961781]; PRKAB2 (IntAct/BioGRID) [PMID 24722188, 25416956, 27107012, 31515488, 32296183]; PRPF18 (IntAct/BioGRID) [PMID 32296183]; PRPF31 (IntAct/BioGRID) [PMID 25910212, 27107012]; PRR34 (IntAct/BioGRID) [PMID 32296183]; PTK7 (IntAct/BioGRID) [PMID 32296183]; PTPMT1 (IntAct/BioGRID) [PMID 21516116, 25416956, 32296183]; RABL6 (IntAct/BioGRID/HPRD) [PMID 16189514]; RAC1 (IntAct/BioGRID) [PMID 32296183]; RASD1 (IntAct/BioGRID) [PMID 32296183]; RB1 (BIND) [PMID 15716956, 15949438].
MDFI interacts with RBL2 (BIND) [PMID 15525513, 15949438]; REG3A (IntAct/BioGRID) [PMID 25416956]; REX1BD (IntAct/BioGRID/HPRD) [PMID 16189514, 19060904, 32296183]; RFX2 (IntAct/BioGRID/HPRD) [PMID 16189514]; RHOBTB1 (BIND) [PMID 15949438]; RHOXF2 (IntAct/BioGRID) [PMID 32296183]; RIN1 (IntAct/BioGRID) [PMID 32296183]; RIPPLY1 (IntAct/BioGRID) [PMID 25416956, 32296183]; RNF111 (BioGRID) [PMID 32296183]; RNF6 (BioGRID) [PMID 26871637]; RTP5 (IntAct/BioGRID) [PMID 25416956, 32296183]; SAPCD2 (IntAct/BioGRID) [PMID 32296183]; SCAMP4 (IntAct/BioGRID) [PMID 32296183]; SCNM1 (IntAct/BioGRID) [PMID 32296183]; SELENOM (IntAct/BioGRID) [PMID 32296183]; SEMA3B (IntAct/BioGRID) [PMID 32296183]; SERF2 (IntAct/BioGRID/HPRD) [PMID 16189514]; SERINC3 (HPRD) [PMID 16189514]; SFI1 (IntAct/BioGRID/HPRD) [PMID 16189514]; SHFL (IntAct/BioGRID) [PMID 25416956, 32296183]; SHMT1 (IntAct/BioGRID) [PMID 32296183]; SIX1 (IntAct/BioGRID/HPRD) [PMID 16189514]; SLC13A5 (IntAct/BioGRID) [PMID 32296183]; SLC15A3 (IntAct/BioGRID) [PMID 32296183]; SLC25A10 (IntAct/BioGRID) [PMID 10688190, 19060904, 19447967, 21516116, 25416956, 26871637].
MDFI interacts with SLC30A5 (BioGRID) [PMID 33961781]; SLC35A2 (IntAct/BioGRID/HPRD) [PMID 16189514]; SLC9A1 (IntAct/BioGRID/HPRD) [PMID 16189514]; SMARCA4 (BIND) [PMID 15780937]; SMYD1 (IntAct/BioGRID) [PMID 32296183]; SNX18 (IntAct/BioGRID) [PMID 32296183]; SOCS7 (IntAct/BioGRID) [PMID 32296183]; SP1 (BIND) [PMID 11314031, 15674334]; SP3 (BIND) [PMID 11314031]; SPATA24 (IntAct/BioGRID) [PMID 32296183]; SPATA3 (BioGRID) [PMID 25416956]; SPATA8 (IntAct/BioGRID) [PMID 25416956, 32296183]; SPG7 (IntAct/BioGRID/HPRD) [PMID 16189514, 25416956, 32296183]; SPMAP2 (IntAct/BioGRID/HPRD) [PMID 16189514, 19060904]; SPMIP2 (IntAct/BioGRID) [PMID 32296183]; SPON1 (IntAct/BioGRID) [PMID 32296183]; SPRED2 (IntAct/BioGRID) [PMID 32296183]; SPRY1 (IntAct/BioGRID) [PMID 25416956, 32296183]; SPRY2 (IntAct/BioGRID) [PMID 25416956]; STX6 (BioGRID) [PMID 33961781]; STX8 (BioGRID) [PMID 33961781]; SUN1 (BioGRID) [PMID 33961781]; SUOX (IntAct/BioGRID) [PMID 32296183]; TACO1 (IntAct/BioGRID) [PMID 32296183]; TAF1 (BIND) [PMID 15899964].
MDFI interacts with TAF4B (BIND) [PMID 15601843]; TAP1 (IntAct/BioGRID/HPRD) [PMID 16189514]; TASOR2 (IntAct/BioGRID) [PMID 32296183]; TBC1D3B (BioGRID) [PMID 32296183]; TBC1D3C (BioGRID) [PMID 32296183]; TBC1D3G (IntAct/BioGRID) [PMID 32296183]; TCEANC (IntAct/BioGRID) [PMID 32296183]; TCF3 (HPRD) [PMID 11238923]; TEAD4 (BioGRID) [PMID 26871637]; TEDC2 (IntAct/BioGRID) [PMID 32296183]; TGIF1 (IntAct/BioGRID) [PMID 21516116, 25416956]; TH (IntAct/BioGRID) [PMID 32296183]; THAP7 (IntAct/BioGRID/HPRD) [PMID 16189514, 31515488]; TIE1 (IntAct/BioGRID) [PMID 19060904]; TINAGL1 (IntAct/BioGRID/HPRD) [PMID 16189514]; TLE5 (IntAct/BioGRID) [PMID 32296183]; TMEM143 (BioGRID) [PMID 33961781]; TMEM241 (BioGRID/HPRD) [PMID 16189514]; TMIE (BioGRID) [PMID 32296183]; TNIP1 (BioGRID) [PMID 33961781]; TNNI1 (IntAct/BioGRID) [PMID 25416956]; TNP2 (IntAct/BioGRID) [PMID 25416956, 31515488, 32296183]; TOP3B (BioGRID) [PMID 35748872]; TOR1A (IntAct/BioGRID) [PMID 32296183]; TP53 (BIND) [PMID 15660129, 15674334, 15856012, 15989967, 16009130].
MDFI interacts with TP63 (BIND) [PMID 15856012]; TP73 (BIND) [PMID 15856012, 15893728]; TRAF3IP2 (IntAct/BioGRID/HPRD) [PMID 16189514]; TRIB3 (IntAct/BioGRID) [PMID 25910212]; TROAP (BioGRID) [PMID 33961781]; TRPC1 (HPRD) [PMID 14530267]; TRPV6 (BioGRID/HPRD) [PMID 16189514, 25416956]; TSC2 (BioGRID) [PMID 24722188]; TSFM (IntAct/BioGRID) [PMID 32296183]; TSGA10IP (IntAct/BioGRID) [PMID 32296183]; TSPAN4 (IntAct/BioGRID) [PMID 32296183]; TSPYL1 (BioGRID) [PMID 32296183]; TSPYL6 (IntAct/BioGRID) [PMID 32296183]; TTC23 (IntAct/BioGRID) [PMID 25416956, 32296183]; TTLL10 (IntAct/BioGRID) [PMID 25416956, 32296183]; TUSC2 (IntAct/BioGRID) [PMID 25416956, 29892012, 32296183]; TXN2 (IntAct/BioGRID) [PMID 32296183]; TYMSOS (IntAct/BioGRID/HPRD) [PMID 16189514, 25416956]; TYRO3 (IntAct/BioGRID) [PMID 25416956]; UNK (BioGRID) [PMID 33961781]; USP20 (IntAct/BioGRID) [PMID 25416956, 32296183]; USP6 (IntAct/BioGRID) [PMID 19060904]; VAMP8 (BioGRID) [PMID 33961781]; VASN (IntAct/BioGRID) [PMID 32296183]; VGLL3 (IntAct/BioGRID) [PMID 32296183].
MDFI interacts with VHL (IntAct/BioGRID) [PMID 25416956, 25910212, 31515488]; VPS72 (IntAct/BioGRID/HPRD) [PMID 16189514, 25416956]; VSTM4 (IntAct/BioGRID) [PMID 32296183]; VTI1B (BioGRID) [PMID 33961781]; WDFY3 (IntAct/BioGRID) [PMID 21516116]; WNT11 (IntAct/BioGRID) [PMID 25416956, 30886144, 32296183]; YPEL3 (BioGRID) [PMID 32296183]; YY1 (IntAct/BioGRID) [PMID 32296183]; ZBBX (BioGRID) [PMID 32296183]; ZBTB17 (BIND) [PMID 15856024, 16142238]; ZBTB24 (IntAct/BioGRID/HPRD) [PMID 16189514, 19060904, 25416956, 32296183]; ZBTB25 (IntAct/BioGRID/HPRD) [PMID 16189514]; ZBTB42 (IntAct/BioGRID) [PMID 32296183]; ZBTB9 (IntAct/BioGRID) [PMID 25416956, 32296183]; ZC3HAV1 (IntAct/BioGRID) [PMID 32296183]; ZDHHC1 (IntAct/BioGRID) [PMID 32296183]; ZDHHC17 (BioGRID) [PMID 33961781]; ZFYVE26 (IntAct/BioGRID) [PMID 25416956, 32296183]; ZIM2 (IntAct/BioGRID) [PMID 32296183]; ZNF101 (IntAct/BioGRID/HPRD) [PMID 16189514, 25416956, 32296183]; ZNF12 (IntAct/BioGRID) [PMID 32296183]; ZNF124 (IntAct/BioGRID) [PMID 25416956, 32296183]; ZNF136 (IntAct/BioGRID/HPRD) [PMID 16189514, 19060904, 21516116, 25416956, 32296183]; ZNF138 (IntAct/BioGRID) [PMID 25416956, 32296183]; ZNF155 (IntAct/BioGRID) [PMID 25416956, 32296183].
MDFI interacts with ZNF205 (IntAct/BioGRID/HPRD) [PMID 16189514]; ZNF221 (IntAct/BioGRID) [PMID 32296183]; ZNF223 (IntAct/BioGRID) [PMID 21516116, 25416956, 31515488, 32296183]; ZNF23 (IntAct/BioGRID) [PMID 32296183]; ZNF230 (IntAct/BioGRID) [PMID 25416956]; ZNF264 (IntAct/BioGRID) [PMID 25416956, 32296183]; ZNF266 (IntAct/BioGRID) [PMID 25416956, 32296183]; ZNF330 (IntAct/BioGRID) [PMID 32296183]; ZNF408 (IntAct/BioGRID/HPRD) [PMID 16189514, 19060904, 32296183]; ZNF414 (IntAct/BioGRID) [PMID 32296183]; ZNF417 (IntAct/BioGRID/HPRD) [PMID 16189514, 25416956, 32296183]; ZNF426 (IntAct/BioGRID/HPRD) [PMID 16189514]; ZNF433 (IntAct/BioGRID) [PMID 25416956]; ZNF438 (IntAct/BioGRID) [PMID 32296183]; ZNF439 (IntAct/BioGRID/HPRD) [PMID 16189514, 21516116, 25416956, 32296183]; ZNF440 (IntAct/BioGRID/HPRD) [PMID 16189514, 21516116, 25416956, 27107012, 32296183]; ZNF441 (IntAct/BioGRID) [PMID 32296183]; ZNF446 (IntAct/BioGRID) [PMID 32296183]; ZNF461 (IntAct/BioGRID) [PMID 32296183]; ZNF479 (IntAct/BioGRID) [PMID 32296183]; ZNF490 (IntAct/BioGRID) [PMID 21516116, 25416956, 32296183]; ZNF491 (IntAct/BioGRID) [PMID 32296183]; ZNF497 (IntAct/BioGRID) [PMID 32296183]; ZNF512B (IntAct/BioGRID) [PMID 32296183]; ZNF524 (IntAct/BioGRID) [PMID 32296183].
MDFI interacts with ZNF559 (IntAct/BioGRID/HPRD) [PMID 16189514, 21516116, 25416956, 29892012, 32296183]; ZNF564 (IntAct/BioGRID) [PMID 25416956, 32296183]; ZNF572 (IntAct/BioGRID) [PMID 32296183]; ZNF575 (IntAct/BioGRID) [PMID 32296183]; ZNF578 (IntAct/BioGRID) [PMID 25416956, 32296183]; ZNF580 (IntAct/BioGRID) [PMID 32296183]; ZNF581 (IntAct/BioGRID/HPRD) [PMID 16189514, 25416956, 30886144, 32296183]; ZNF587 (IntAct/BioGRID) [PMID 25416956, 32296183]; ZNF607 (IntAct/BioGRID/HPRD) [PMID 16189514, 25416956]; ZNF613 (IntAct/BioGRID) [PMID 32296183]; ZNF646 (IntAct/BioGRID/HPRD) [PMID 16189514, 19060904]; ZNF648 (IntAct/BioGRID) [PMID 32296183]; ZNF662 (IntAct/BioGRID) [PMID 32296183]; ZNF669 (IntAct/BioGRID) [PMID 32296183]; ZNF670 (IntAct/BioGRID) [PMID 19060904, 32296183]; ZNF679 (IntAct/BioGRID/HPRD) [PMID 16189514, 32296183]; ZNF688 (BioGRID) [PMID 26871637]; ZNF696 (IntAct/BioGRID) [PMID 32296183, 33961781]; ZNF707 (IntAct/BioGRID/HPRD) [PMID 10688190, 16189514, 19447967, 32296183]; ZNF764 (IntAct/BioGRID) [PMID 16189514, 32296183]; ZNF784 (IntAct/BioGRID) [PMID 32296183]; ZNF785 (IntAct/BioGRID) [PMID 26871637, 32296183]; ZNF786 (IntAct/BioGRID) [PMID 32296183]; ZNF79 (IntAct/BioGRID) [PMID 25416956]; ZNF837 (IntAct/BioGRID) [PMID 32296183].
MDFI interacts with ZNF844 (IntAct/BioGRID) [PMID 25416956, 32296183]; ZNHIT1 (IntAct/BioGRID) [PMID 32296183].